positive regulation of protein ubiquitination
Caenorhabditis elegans, Gene Ontology annotations

Any process that activates or increases the frequency, rate or extent of the addition of ubiquitin groups to a protein.

Identifier: GO:0031398
Synonyms: up regulation of protein ubiquitination; up-regulation of protein ubiquitination; upregulation of protein ubiquitination
Parent terms: is a regulation of protein ubiquitination; is a positive regulation of protein modification by small protein conjugation or removal
Regulates: positively regulates protein ubiquitination
Child terms with annotated genes: positive regulation of protein polyubiquitination (2)
Aspect: biological process
Evidence codes: IBA biological aspect of ancestor; IGI genetic interaction; IMP mutant phenotype

Genes annotated directly (4):
- dss-1 (putative 26S proteasome complex subunit dss-1): involved in, IGI with SGD:S000007235 PMID:18471277
- fbxl-4 (F-box domain-containing protein): involved in, IBA
- fnci-1 (FANCI helical domain-containing protein): involved in, IBA
- pink-1 (Serine/threonine-protein kinase pink-1, mitochondrial): involved in, IMP (has input dct-1) PMID:25896323

Further genes annotated to more specific terms (2):
- uev-1 (Ubiquitin-conjugating enzyme E2 )
- ubc-13 (Ubiquitin-conjugating enzyme E2 13)
